Human rhinovirus A63 1D
Homo sapiens, Enrichr library Virus-Host PPI P-HIPSTer 2020

Set type: human proteins that interact, or are predicted to interact, with a virus or viral protein
Resource: http://phipster.org/

Genes (37):
SFN YWHAG ELAVL1 GSK3B TRIB3 LILRB1 ICAM1 ATM HSPA5 PFAS CSNK2A1 NPM1 CD55 SRC STAT3 FN1 YWHAB YWHAQ CDK2 SQSTM1 FASLG BAG3 DIAPH1 EP300 YWHAH
UBC SUMO1 CD8A SUMO2 SRPK2 YWHAE STAT1 BRCA1 VCAM1 YWHAZ GRB2 APP
